Organism: Homo sapiens
Source: DisGeNET, all sources
Class: Disease or Syndrome

Score 0.1 to 0.3 (3):
HSPD1 IFNG FURIN

Score below 0.1, mostly text-mined (172):
SULT2A1, ZAP70, HSPA14, IL6, CXCL8, IL10, TLR2, ACTB, APRT, MFAP1, SERPIND1, TLR4, TNF, CIMAP1A, SERPINA3, ACTG1, ACTG2, ADCY2, C3, CASP1, CD14, GATA3, HLA-A, IL1A, IDO1,
ITGB1, MMP9, MAPK1, NECTIN1, RAB4A, TXNRD1, HSD17B6, FHL5, NOD1, CXCL13, ACOT7, FBXW7, NLRP3, SLCO6A1, ACTBL2, GSTK1, POTEKP, POTEM, ANXA13, BIRC3, APOE, ARF4, B2M, CXCR5, CAMP,
CASP3, CAV1, CD44, CD79A, CHGA, CCR5, CCR6, CRK, CRP, MAPK14, DECR1, HBEGF, EEF1A1, EPHB2, FGF2, FLT1, ACKR1, GPLD1, MCHR1, CXCL2, HBB, HMGB1, HP, HSF4, HSPE1,
IGHG3, IL1B, IL2, IL5, IL12B, IL15, IL18, ING1, ITPR3, LTA, MAS1, MBL2, MDM2, MUC1, MYD88, NHS, NOS2, ODF2, OMP, P2RX7, PAEP, PI3, PIK3CA, PIK3CB, PIK3CD,
PIK3CG, PLEK, MAP2K7, PSMA1, PTGS2, RAB1A, RNASE4, SAG, SARS1, CLEC11A, CCL2, CCL18, SFTPD, SRC, TERF1, TGFB1, TLR1, TP53, TRH, AIMP2, RECK, TNFSF10, RAB11A, TNFRSF10D, TNFRSF10A,
NR1I2, MTA2, GRAP2, ATG5, CERT1, ATP6AP2, CAP1, AHSA1, MASP2, BRD8, C11orf58, AKAP13, KIFAP3, CUL9, RNF19A, POLDIP2, APEX2, HPGDS, SNX9, RAB14, VPS29, TLR9, SARS2, DEFB103B, NSFL1C,
CCDC146, AHNAK, WDR26, TET1, TIRAP, PROKR2, ASZ1, TEKT5, ODF4, SPAG17, STING1, CYCSP38, MIR146A, DEFB103A, CARD17P, TARP, MIR499A, LIPK, H3P37, TMC6, LOC102723407, LOC102724971

Disease: trachomatis
UMLS: C4290046
